response to dexamethasone
Arabidopsis thaliana, Gene Ontology annotations

Any process that results in a change in state or activity of a cell or an organism (in terms of movement, secretion, enzyme production, gene expression, etc.) as a result of a dexamethasone stimulus.

Identifier: GO:0071548
Synonyms: response to dexamethasone stimulus
Parent terms: is a response to glucocorticoid; is a response to ketone
Aspect: biological process
Evidence codes: IEA electronic annotation; IEP expression pattern

Genes annotated directly (5):
- OFP4 (ovate family protein 4): involved in, IEP PMID:35154217
- AT1G12310 (Calcium-binding EF-hand family protein): involved in, IEP PMID:37946525; IEA
- OFP1 (ovate family protein 1): involved in, IEP PMID:35154217
- AT1G62820 (Calcium-binding EF-hand family protein): involved in, IEP PMID:37946525; IEA
- PAP1: involved in, IEP PMID:35154217
